Organism: Homo sapiens
Source: Harmonizome dataset Reactome Pathways 2024
Set type: pathway
Association: protein-pathway associations from curated pathways
Measurement: association by literature curation

Genes (34):
ABCG1, ALB, ANGPTL3, ANGPTL4, ANGPTL8, APOA1, APOA2, APOA4, APOA5, APOB, APOC2, APOC3, APOE, APOF, CETP, CIDEC, CREB3L3, FGF21, FURIN, GPIHBP1, LCAT, LIPC, LIPG, LMF1, LMF2,
LPA, LPL, MBTPS1, MBTPS2, MTTP, P4HB, PCSK5, PCSK6, PLTP

Gene set: Plasma lipoprotein remodeling
Link: https://reactome.org/PathwayBrowser/#/R-HSA-8963899
